Organism: Rattus norvegicus
Source: Gene Ontology annotations
Aspect: biological process
Evidence codes: IEA electronic annotation; ISO sequence orthology

Genes annotated directly (4):
- Aldh1a3 (aldehyde dehydrogenase 1 family, member A3): involved in, ISO
- Chd7 (chromodomain helicase DNA binding protein 7): acts upstream of or within, ISO | involved in, IEA; ISO
- Msx1 (msh homeobox 1): involved in, ISO
- Smchd1 (structural maintenance of chromosomes flexible hinge domain containing 1): involved in, IEA; ISO

Genes annotated directly: acts upstream of or within, ISO (4):
Gng8, Hesx1, Rdh10, Rpgrip1l

Further genes annotated to more specific terms (8):
Ascl1, Dlx5, Pou2f1, Six1, Six4, Ski, Sox2, Stra6

GO term: nose development
The process whose specific outcome is the progression of the nose over time, from its formation to the mature structure. The nose is the specialized structure of the face that serves as the organ of the sense of smell and as part of the respiratory system. Includes the nasi externus (external nose) and cavitas nasi (nasal cavity).
Identifier: GO:0043584
Synonyms: nasus development
Parent terms: is a sensory organ development; part of respiratory system development
Child terms with annotated genes: olfactory placode formation (4); nose morphogenesis (2); olfactory pit development (3)
